Organism: Homo sapiens
Source: Human Phenotype Ontology gene annotations
Further genes annotated only to more specific terms: 368

Genes with this phenotype in their diseases (4):
- AIP (AHR interacting HSP90 co-chaperone): Prolactinoma (ORPHA:2965, very frequent)
- MEN1 (menin 1): Prolactinoma (ORPHA:2965, very frequent)
- CDH23 (cadherin related 23): TSH-secreting pituitary adenoma (ORPHA:91347, very frequent); Prolactinoma (ORPHA:2965, very frequent)
- GAN (gigaxonin): Giant axonal neuropathy (ORPHA:643, occasional)

Phenotype: Abnormal pituitary gland morphology
An anomaly of the pituitary gland.
Identifier: HP:0012503
Synonyms: Abnormality of the pituitary gland; disorder of pituitary gland
Parent terms: is a Abnormality of the hypothalamus-pituitary axis; is a Abnormal brain morphology
Child terms with annotated genes: Abnormality of the anterior pituitary (354); Abnormal posterior pituitary morphogenesis (38); Abnormal size of pituitary gland (33); Neoplasm of the pituitary gland (65)
